RNA transmembrane transporter activity
Sus scrofa, Gene Ontology annotations

Enables the transfer of RNA, ribonucleic acid, from one side of a membrane to the other.

Identifier: GO:0051033
Parent terms: is a nucleic acid transmembrane transporter activity
Aspect: molecular function
Evidence codes: IBA biological aspect of ancestor

Genes annotated directly (2):
- SIDT1 (SID1 transmembrane family member 1): enables, IBA
- SIDT2 (SID1 transmembrane family member 2): enables, IBA
